# mitochondrial complex IV deficiency nuclear type 15

Organism: Homo sapiens
Source: Alliance of Genome Resources disease annotations
Evidence codes: IAGP association of genotype and phenotype

A COX deficiency, benign infantile mitochondrial myopathy that has material basis in homozygous mutation in the COX8A gene on chromosome 11q13.1.

Associated genes (1):
- COX8A (cytochrome c oxidase subunit 8A): implicated, IAGP

Identifier: DOID:0070500
Synonyms: COX8A-RELATED CONDITION; MC4DN15; MCDN15
Parent terms: is a autosomal recessive disease; is a COX deficiency, benign infantile mitochondrial myopathy
